# PMC8268371-12885 2021 8511 MOESM1 ESM.xlsx-ETCC-006 up-ETCC-006 Genes Overexpressed Compared To MCF10A P-Value 0 05

Organism: Homo sapiens
Source: Enrichr library Rummagene signatures
Set type: gene sets mined from supplementary tables of open-access papers
Resource: https://rummagene.com/

Labelled up (230):
GSDMD, E2F7, NT5DC2, MAPK12, SMARCA1, MAP1B, NDC80, TENM3, WDR62, MXRA7, PRDM1, MXD3, CAMK2N1, SPC25, CCDC14, SLC4A3, ARHGAP42, ANTXR2, CDCA3, CSF1, SEMA3B, GNG5B, SMPD1, SPOCK1, MCRIP1,
MAGED2, GNG11, TEDC2, SYNC, GNG5, TPST1, CXXC5, DNMT1, MAPK11, PTBP2, SKIL, KIFC3, ENC1, NRSN2, HYCC1, PMEPA1, DSN1, NLGN2, CAP2, NRP2, MCM6, RGMB, TSPAN5, CNPY4, PDGFC,
CCDC9B, METRNL, NOL4L, GCNT1, LOXL2, CCDC80, NUAK1, PEG10, RAI14, RBPMS, CCND1, GLIPR1, MDFIC, SELENOM, KCTD17, KIF3C, ARHGEF40, SPRED1, PRKACB, KCNAB2, PRKCA, CCBE1, VEGFC, BICC1, CCDC85B,
PGM2L1, FOXD1, NLRP1, NREP, CENPK, MCM10, DHFR, ASF1B, RAD51AP1, SEC24D, RELT, P3H1, PSD3, MCM4, RECK, ATG16L2, CPNE2, SPEG, RRM2, ITGB5, TUB, ARMCX3, THSD4, SCARA3, PIK3CD,
GCLM, RPF1, GINS2, CEP126, AXL, FILIP1L, CFL2, FBXO17, ARHGAP29, PIGK, DKK1, IGFBP3, CSRP2, CREB3L2, ZEB1, HCN2, PDLIM7, NRP1, LARP6, SEZ6L2, FHOD3, L1CAM, INSIG1, SERPINB2, ITGA4,
TLN2, WDR76, SMYD3, ZNF503, MATN2, SMIM29, NT5E, ATP1B1, F3, SH2B3, MOK, PKMYT1, HOXA3, GPAM, RGL1, ADAMTSL5, CBX6, ANKRD9, COTL1, SAMD4A, PLAUR, FBN1, COL4A2, SLC6A6, CCDC71L,
EIF5A2, FAAP20, TGFB1I1, DLG4, MYBL2, FAM20C, SMTN, FAP, HJURP, MCM5, CNN3, DRAP1, TIMP2, TK1, UACA, HABP4, ID2, ABCC3, CDKN2C, HDAC9, CALU, NUCB2, MARCKS, KLF12, HECW2,
CPNE7, GTSE1, SYDE1, MCAM, STARD10, BDNF, SYNJ2, MICAL2, NECTIN3, TUBA1A, HMGA2, GPR176, ITGA5, DYNC2H1, TCIRG1, DHFR2, ATOH8, DUSP4, COL4A1, HAS3, BNC2, PLAU, TENM4, PAQR4, DLC1,
PCDH7, STC2, PLEKHG2, HTR7, TPM1, POFUT2, ARHGAP22, TMEM54, BASP1, CDH24, SERPINB7, TRAM2, ARNT2, TAGLN, BCAR3, SCRN1, VLDLR, LPXN, HSPA12A, SACS, PRICKLE2, ZNF697, MMD, UBASH3B, PHLDA1,
GALK1, EPB41L2, CD68, ARHGEF17, DONSON

Study: PMC8268371
